# isomerase activity

Organism: Drosophila melanogaster
Source: Gene Ontology annotations
Aspect: molecular function
Evidence codes: IEA electronic annotation; IKR key residues

Catalysis of the geometric or structural changes within one molecule. Isomerase is the systematic name for any enzyme of EC class 5.

Genes annotated directly: enables, IEA (27):
Cypl CG10467 CG7747 CG3511 CG15767 CG9008 CG5071 CG11777 Pgi zda Cyp40 Moca-cyp CG5808 CG17266 ninaA CG2852 CG14715 CG3492 CG9577 CG32445 Fkbp59 Fkbp14 CG7768 CG32845 CG32444
CG10907 CG11858

Shown not to apply (3):
- CG32445 : enables, IKR PMID:39975507
- CG10996 (uncharacterized protein): enables, IKR PMID:39975507
- CG4988 (uncharacterized protein): enables, IKR PMID:39975507

Further genes annotated to more specific terms (230):
abs, ais, Amacr, armi, ath, bel, Blm, BoYb, Brr2, btv, CaBP1, cana, CG10029, CG10077, CG10333, CG10793, CG11334, CG11403, CG14443, CG1582, CG18132, CG1847, CG2104, CG30350, CG3045,
CG31368, CG32236, CG3225, CG32344, CG32533, CG33177, CG33178, CG3339, CG34140, CG4592, CG4594, CG4598, CG5554, CG5793, CG5800, CG6028, CG6204, CG6418, CG6701, CG7059, CG7483, CG7724, CG7849, CG7878, CG8509,
CG8611, CG8915, CG9143, CG9302, CG9630, ck, cmet, cos, Cyp1, cyp33, Dbp21E2, Dbp45A, Dbp73D, Dbp80, Dci, Ddx1, Ddx56, Dhc1, Dhc16F, Dhc36C, Dhc62B, Dhc64C, Dhc93AB, Dhc98D, Dhx15,
didum, Dna2, Dnah3, dod, dpa, eIF4A, ERp44, ERp60, Fancm, Fign, Fkbp12, Fkbp39, fs(1)Yb, Gale, Gem3, Gip, Gmer, GstE14, GstS1, GstZ1, GstZ2, hay, Hel25E, Helz, Hsepi,
Idi, Inos, Irbp, jar, kat-60L1, Kat60, Khc, Khc-73, Kif19A, Kif3C, kl-2, kl-3, kl-5, Klp10A, Klp31E, Klp3A, Klp54D, Klp59C, Klp59D, Klp61F, Klp64D, Klp67A, Klp68D, Klp98A, Ku80,
kz, l(2)37Cb, mahe, Marcal1, Mcm2, Mcm3, Mcm5, Mcm6, Mcm7, me31B, mei-W68, Mgstl, Mhc, mle, Mov10, Mpi, mtDNA-helicase, Mtr4, mus301, Myo10A, Myo28B1, Myo31DF, Myo61F, Myo81F, Myo95E,
Naxe, ncd, neb, ninaC, nod, Nop60B, nst, obe, p23, pav, Pdi, pea, Pglym78, Pglym87, Pgm1, Pgm2a, Pgm2b, Pif1, pit, Pmm2, PolQ, pont, Prp16, Prp5, prtp,
pths, Ptpa, Pus1, Pus10, Pus7, Qsox1, Qsox2, Qsox3, Qsox4, rec, RecQ4, RecQ5, rept, Rhau, rin, RluA-1, RluA-2, Rm62, Rpe, Rpi, Rpt1, Rpt2, Rpt3, Rpt3R, Rpt4,
Rpt4R, Rpt5, Rpt6, Rpt6R, Rs1, Rtel1, Setx, shu, SoYb, spas, spn-E, Srr, Su(P), sub, Suv3, Tmx3, Top1, Top2, Top3alpha, Top3beta, Tpi, tst, unc-104, Upf1, vas,
Xpd, yellow-f, yellow-f2, yellow-h, zip

Identifier: GO:0016853
Parent terms: is a catalytic activity
Child terms with annotated genes: racemase and epimerase activity (11); cis-trans isomerase activity (35); intramolecular oxidoreductase activity (39); intramolecular transferase activity (17); intramolecular lyase activity (1); macromolecular conformation isomerase activity (154)
